Organism: Bos taurus
Source: Gene Ontology annotations
Aspect: biological process
Evidence codes: IEA electronic annotation

Genes annotated directly (2):
- SLIT2 (slit guidance ligand 2): involved in, IEA
- ADD1 (adducin 1): involved in, IEA

Further genes annotated to more specific terms (161):
A0AAA9TJD5, A0AAF6YHR7, ABCB8, ABITRAM, ABL1, ACTN2, ADD2, ADD3, AKT1S1, ALOX15, ALS2, AQP1, AQP12, AQP4, ARF6, ARFGEF1, ARHGAP18, ARHGAP35, ARHGAP5, ARPC5, ARPC5L, AVIL, BAIAP2, BAIAP2L1, BAIAP2L2,
BMPR2, CAPG, CAPZA1, CAPZA2, CAPZA3, CAPZB, CAV3, CCDC51, CCL11, CCL26, CDC42EP1, CDC42EP2, CDC42EP4, CDC42EP5, CDH2, CDKL3, CFL2, CLCN3, CLN3, CLNS1A, COTL1, CRACD, CSF3, CYFIP1, CYFIP2,
CYRIA, CYRIB, DBNL, DEPTOR, DIP2B, DNAJC16, DNM2, DSCAM, DSTN, E1BHJ0, EDN1, EFNA5, EPHA7, EPS8, F2RL1, FER, GBA2, GPRC5B, GSN, HAX1, HCLS1, HIP1R, HP1BP3, ISLR, ISLR2,
JUP, KANK1, KANK2, KANK3, KANK4, KCNMA1, LAMTOR4, LAMTOR5, LATS1, LIMA1, LMOD1, LMOD2, LMOD3, MAP2, MAP3K13, MEGF8, MSN, MT3, MTOR, MTPN, MYO3A, MYO3B, NCK1, NCKAP1, NCKAP1L,
NEFL, NHERF1, OXSR1, PDXP, PEX11B, PEX11G, PFN1, PFN2, PFN3, PICALM, PIK3CA, PLEK, PLEKHG2, PLEKHH2, PLS1, PLXNA3, PLXNA4, POU4F2, PRKCD, PRKCE, PTK2B, PTPRS, PYCARD, RAB22A, RASA1,
RHOA, RPTOR, RTN4, SCIN, SCT, SEMA3G, SEMA4D, SEMA7A, SH3BP1, SIN3A, SPTB, SPTBN1, SPTBN2, SPTBN4, SSH1, SSH2, SSH3, SVIL, SWAP70, TMOD1, TMOD2, TMOD3, TMOD4, TMSB4, TWF1,
TWF2, USH1C, VASP, VIL1, VILL, VIM, WAS, WDR1, WNK1, WNK3, ZFYVE27

GO term: regulation of cellular component size
A process that modulates the size of a cellular component.
Identifier: GO:0032535
Parent terms: is a cellular component organization; is a regulation of anatomical structure size
Child terms with annotated genes: regulation of cell size (58); regulation of autophagosome size (2); regulation of actin filament length (96); regulation of cell projection size (3); regulation of peroxisome size (2); regulation of nucleus size (1); regulation of vesicle size (3)
